GOBP_NEGATIVE_REGULATION_OF_HEMOPOIESIS
Homo sapiens, MSigDB 2026.2.Hs, GO biological process

negative regulation of hemopoiesis

Exact source: GO:1903707

Members (114):
- ADIPOQ (adiponectin, C1Q and collagen domain containing)
- ANXA1 (annexin A1)
- APCS (amyloid P component, serum)
- ASCL2 (achaete-scute family bHLH transcription factor 2)
- BMP4 (bone morphogenetic protein 4)
- C1QC (complement C1q C chain)
- CALCA (calcitonin related polypeptide alpha)
- CARTPT (CART prepropeptide)
- CBFB (core-binding factor subunit beta)
- CCL3 (C-C motif chemokine ligand 3)
- CD69 (CD69 molecule)
- CDK6 (cyclin dependent kinase 6)
- CDKN2A (cyclin dependent kinase inhibitor 2A)
- CEACAM1 (CEA cell adhesion molecule 1)
- CLEC12A (C-type lectin domain family 12 member A)
- CR1 (complement C3b/C4b receptor 1 (Knops blood group))
- CTLA4 (cytotoxic T-lymphocyte associated protein 4)
- DUSP18 (dual specificity phosphatase 18)
- ERFE (erythroferrone)
- FBN1 (fibrillin 1)
- FBXW7 (F-box and WD repeat domain containing 7)
- FCGR2B (Fc gamma receptor IIb)
- FOXJ1 (forkhead box J1)
- FOXP3 (forkhead box P3)
- FSTL3 (follistatin like 3)
- GLI3 (GLI family zinc finger 3)
- GPR137 (G protein-coupled receptor 137)
- GPR137B (G protein-coupled receptor 137B)
- GPR55 (G protein-coupled receptor 55)
- HLA-G (major histocompatibility complex, class I, G)
- HMGB1 (high mobility group box 1)
- HOXA7 (homeobox A7)
- HSPA9 (heat shock protein family A (Hsp70) member 9)
- ID2 (inhibitor of DNA binding 2)
- IFNA2 (interferon alpha 2)
- IFNB1 (interferon beta 1)
- IFNL1 (interferon lambda 1)
- IHH (Indian hedgehog signaling molecule)
- IL17D (interleukin 17D)
- IL2 (interleukin 2)
- IL4 (interleukin 4)
- INHA (inhibin subunit alpha)
- INHBA (inhibin subunit beta A)
- INPP5D (inositol polyphosphate-5-phosphatase D)
- IRF1 (interferon regulatory factor 1)
- JAK3 (Janus kinase 3)
- KISS1 (KiSS-1 metastasis suppressor)
- KISS1R (KISS1 receptor)
- LAG3 (lymphocyte activating 3)
- LGALS1 (galectin 1)
- LILRB1 (leukocyte immunoglobulin like receptor B1)
- LILRB3 (leukocyte immunoglobulin like receptor B3)
- LILRB4 (leukocyte immunoglobulin like receptor B4)
- LOXL3 (lysyl oxidase like 3)
- LRRC17 (leucine rich repeat containing 17)
- LTF (lactotransferrin)
- MAFB (MAF bZIP transcription factor B)
- MDK (midkine)
- MIR125B1 (microRNA 125b-1)
- MIR21 (microRNA 21)
- MIR221 (microRNA 221)
- MIR222 (microRNA 222)
- MIR30B (microRNA 30b)
- MIR486-1 (microRNA 486-1)
- MYC (MYC proto-oncogene, bHLH transcription factor)
- PRDM16 (PR/SET domain 16)
- PSMA1 (proteasome 20S subunit alpha 1)
- PSMA2 (proteasome 20S subunit alpha 2)
- PSMA3 (proteasome 20S subunit alpha 3)
- PSMA4 (proteasome 20S subunit alpha 4)
- PSMA5 (proteasome 20S subunit alpha 5)
- PSMA6 (proteasome 20S subunit alpha 6)
- PSMA7 (proteasome 20S subunit alpha 7)
- PSMB1 (proteasome 20S subunit beta 1)
- PSMB10 (proteasome 20S subunit beta 10)
- PSMB2 (proteasome 20S subunit beta 2)
- PSMB3 (proteasome 20S subunit beta 3)
- PSMB4 (proteasome 20S subunit beta 4)
- PSMB8 (proteasome 20S subunit beta 8)
- PSMB9 (proteasome 20S subunit beta 9)
- PTPN2 (protein tyrosine phosphatase non-receptor type 2)
- QKI (QKI, KH domain containing RNA binding)
- RAG2 (recombination activating 2)
- RARA (retinoic acid receptor alpha)
- RC3H1 (ring finger and CCCH-type domains 1)
- RC3H2 (ring finger and CCCH-type domains 2)
- RUNX1 (RUNX family transcription factor 1)
- RUNX3 (RUNX family transcription factor 3)
- SFRP1 (secreted frizzled related protein 1)
- SLC4A2 (solute carrier family 4 member 2)
- SMAD7 (SMAD family member 7)
- SOCS1 (suppressor of cytokine signaling 1)
- SOCS5 (suppressor of cytokine signaling 5)
- STAC2 (SH3 and cysteine rich domain 2)
- STAT5A (signal transducer and activator of transcription 5A)
- TAOK3 (TAO kinase 3)
- TBX21 (T-box transcription factor 21)
- TCTA (T cell leukemia translocation altered)
- TLR3 (toll like receptor 3)
- TLR4 (toll like receptor 4)
- TMEM131L (transmembrane 131 like)
- TMEM176A (transmembrane protein 176A)
- TMEM176B (transmembrane protein 176B)
- TMEM178A (transmembrane protein 178A)
- TNFAIP6 (TNF alpha induced protein 6)
- TNFSF18 (TNF superfamily member 18)
- TNFSF4 (TNF superfamily member 4)
- TRIB1 (tribbles pseudokinase 1)
- TSC22D1 (TSC22 domain family member 1)
- ZBTB7B (zinc finger and BTB domain containing 7B)
- ZC3H12A (zinc finger CCCH-type containing 12A)
- ZC3H8 (zinc finger CCCH-type containing 8)
- ZFPM1 (zinc finger protein, FOG family member 1)
- ZNF675 (zinc finger protein 675)
